Disease: Anatomic Stage IV Breast Cancer AJCC v8
Species: Homo sapiens
Database: DisGeNET, all sources
UMLS: C4528561
Class: Neoplastic Process

Score below 0.1, mostly text-mined (13):
- ERBB2 (erb-b2 receptor tyrosine kinase 2)
- KRT19 (keratin 19)
- MUC1 (mucin 1, cell surface associated)
- APC (APC regulator of Wnt signaling pathway)
- BRCA1 (BRCA1 DNA repair associated)
- CD80 (CD80 molecule)
- SCGB2A2 (secretoglobin family 2A member 2)
- PFKFB3 (6-phosphofructo-2-kinase/fructose-2,6-biphosphatase 3)
- ABCB1 (ATP binding cassette subfamily B member 1)
- TBC1D9 (TBC1 domain family member 9)
- SMUG1 (single-strand-selective monofunctional uracil-DNA glycosylase 1)
- CD274 (CD274 molecule)
- PALB2 (partner and localizer of BRCA2)
